Disease: Xq25 microduplication syndrome
Species: Homo sapiens
Database: Orphanet rare diseases and associated genes
Description: A rare, X-linked, multiple congenital anomalies/dysmorphic malformation-intellectual disability syndrome characterized by developmental delay, mild to moderate intellectual disability, speech disturbance, behavioral problems (such as anxiety, hyperactivity, and aggressiveness) and mild facial dysmorphism (including facial hypotonia, thin arched eyebrows, ectropion, epicanthus, malar flatness, thick vermillion of the lips and prognathia). Additional variable manifestations include short stature, skeletal and genital anomalies, seizures, and autism spectrum disorders. Brain imaging may reveal cerebellar vermis hypoplasia, thin corpus callosum, and enlarged subarachnoid spaces.
Identifier: ORPHA:521258
Parent terms: is a Partial duplication of the long arm of chromosome X syndrome; is a Multiple congenital anomalies/dysmorphic syndrome-intellectual disability; is a Genetic multiple congenital anomalies/dysmorphic syndrome-intellectual disability

Associated genes (1):
- STAG2 (STAG2 cohesin complex component): role in the phenotype, PMID:25677961 PMID:26443594
